Organism: Homo sapiens
Source: Enrichr library Jensen TISSUES (part 1 of 5)
Set type: genes or proteins expressed in a tissue or cell type
Resource: http://tissues.jensenlab.org/

Genes (12759):
61E3, A1BG, A2BGT6, A2M, A4D104, A4D1Z2, A4GALT, A6NFM0, A8MUH5, A8MW02, AAAS, AACS, AADAT, AAGAB, AAK1, AAMDC, AAMP, AAR2, AARS1, AARS2, AASDH, AASDHPPT, AASS, AATF, ABAT,
ABCA1, ABCA10, ABCA2, ABCA3, ABCA5, ABCA6, ABCA7, ABCA8, ABCA9, ABCB1, ABCB10, ABCB7, ABCB8, ABCB9, ABCC1, ABCC10, ABCC3, ABCC4, ABCC5, ABCC8, ABCC9, ABCD1, ABCD2, ABCD3, ABCD4,
ABCE1, ABCF1, ABCF2, ABCF3, ABCG1, ABCG2, ABHD10, ABHD11, ABHD12, ABHD13, ABHD14B, ABHD15, ABHD17B, ABHD17C, ABHD18, ABHD2, ABHD3, ABHD4, ABHD5, ABHD6, ABHD8, ABI1, ABI2, ABI3, ABI3BP,
ABITRAM, ABL1, ABL2, ABLIM1, ABLIM3, ABR, ABRACL, ABRAXAS1, ABRAXAS2, ABT1, ABTB1, ABTB2, AC006547, AC026703, ACAA1, ACAA2, ACACA, ACACB, ACAD10, ACAD11, ACAD8, ACAD9, ACADM, ACADS, ACADSB,
ACADVL, ACAP1, ACAP2, ACAP3, ACAT1, ACAT2, ACBD3, ACBD4, ACBD5, ACBD6, ACCS, ACD, ACE, ACER3, ACIN1, ACKR1, ACKR3, ACKR4, ACLY, ACO1, ACO2, ACOT1, ACOT11, ACOT13, ACOT2,
ACOT7, ACOT8, ACOT9, ACOX1, ACOX2, ACOX3, ACP1, ACP2, ACP5, ACP6, ACRBP, ACSF2, ACSF3, ACSL1, ACSL3, ACSL4, ACSL5, ACSM3, ACSS1, ACSS2, ACSS3, ACTA2, ACTB, ACTC1, ACTG1,
ACTG2, ACTL6A, ACTMAP, ACTN1, ACTN4, ACTR10, ACTR1A, ACTR1B, ACTR2, ACTR3, ACTR3B, ACTR3C, ACTR5, ACTR6, ACTR8, ACVR1, ACVR1B, ACVR2A, ACVRL1, ACY1, ACYP1, ACYP2, ADA, ADA2, ADAM10,
ADAM11, ADAM12, ADAM15, ADAM17, ADAM19, ADAM22, ADAM23, ADAM28, ADAM32, ADAM33, ADAM8, ADAM9, ADAMTS1, ADAMTS10, ADAMTS12, ADAMTS13, ADAMTS15, ADAMTS16, ADAMTS17, ADAMTS18, ADAMTS19, ADAMTS2, ADAMTS3, ADAMTS4, ADAMTS5,
ADAMTS6, ADAMTS7, ADAMTS8, ADAMTS9, ADAMTSL1, ADAMTSL3, ADAMTSL4, ADAMTSL5, ADAP2, ADAR, ADARB1, ADAT1, ADAT2, ADCK1, ADCK2, ADCK5, ADCY1, ADCY2, ADCY3, ADCY4, ADCY5, ADCY6, ADCY7, ADCY9, ADCYAP1,
ADCYAP1R1, ADD1, ADD3, ADGRA2, ADGRA3, ADGRB2, ADGRB3, ADGRD1, ADGRE2, ADGRE5, ADGRF1, ADGRF5, ADGRG1, ADGRG3, ADGRG6, ADGRL1, ADGRL2, ADGRL3, ADGRL4, ADH1B, ADH5, ADHFE1, ADI1, ADIPOR1, ADIPOR2,
ADIRF, ADISSP, ADK, ADM, ADNP, ADNP2, ADO, ADORA1, ADORA2A, ADORA3, ADPGK, ADPRH, ADPRHL1, ADPRM, ADPRS, ADRA2A, ADRA2C, ADRB2, ADRM1, ADSL, ADSS1, ADSS2, AEBP1, AEBP2, AEN,
AFAP1, AFAP1L1, AFAP1L2, AFDN, AFF1, AFF3, AFF4, AFG1L, AFG2A, AFG2B, AFG3L2, AFMID, AFTPH, AGA, AGAP1, AGAP3, AGAP4, AGAP5, AGAP6, AGAP7P, AGBL2, AGBL3, AGBL5, AGFG1, AGFG2,
AGGF1, AGK, AGL, AGO1, AGO2, AGO3, AGO4, AGPAT1, AGPAT2, AGPAT3, AGPAT4, AGPAT5, AGPS, AGR2, AGR3, AGRN, AGT, AGTPBP1, AGTR1, AGTR2, AGTRAP, AHCTF1, AHCY, AHCYL1, AHCYL2,
AHDC1, AHI1, AHNAK, AHNAK2, AHR, AHSA1, AHSA2P, AIDA, AIF1, AIF1L, AIFM1, AIFM2, AIG1, AIMP1, AIMP2, AIP, AIRIM, AJUBA, AK1, AK2, AK3, AK4, AK5, AK9, AKAP1,
AKAP10, AKAP11, AKAP12, AKAP13, AKAP17A, AKAP19, AKAP5, AKAP6, AKAP7, AKAP8, AKAP8L, AKAP9, AKIP1, AKIRIN1, AKIRIN2, AKNA, AKR1A1, AKR1B1, AKR1C1, AKR1C2, AKR1C3, AKR1E2, AKR7A2, AKT1, AKT1S1,
AKT2, AKT3, AKTIP, ALAD, ALAS1, ALCAM, ALDH16A1, ALDH18A1, ALDH1A1, ALDH1A2, ALDH1A3, ALDH1B1, ALDH1L1, ALDH1L2, ALDH2, ALDH3A2, ALDH4A1, ALDH5A1, ALDH6A1, ALDH7A1, ALDH9A1, ALDOA, ALDOC, ALG1, ALG10,
ALG10B, ALG12, ALG13, ALG14, ALG2, ALG3, ALG5, ALG6, ALG8, ALG9, ALKAL2, ALKBH1, ALKBH2, ALKBH3, ALKBH4, ALKBH5, ALKBH6, ALKBH7, ALKBH8, ALMS1, ALOX5, ALOX5AP, ALPK1, ALPL, ALS2,
ALS2CL, ALYREF, AMACR, AMBRA1, AMD1, AMDHD2, AMER1, AMFR, AMIGO1, AMIGO2, AMMECR1, AMMECR1L, AMN1, AMOT, AMOTL1, AMOTL2, AMPD2, AMPD3, AMPH, AMT, AMY1C, AMY2A, AMY2B, AMZ1, AMZ2,
ANAPC1, ANAPC10, ANAPC11, ANAPC13, ANAPC15, ANAPC16, ANAPC2, ANAPC4, ANAPC5, ANAPC7, ANG, ANGEL1, ANGEL2, ANGPT1, ANGPT2, ANGPTL1, ANGPTL2, ANGPTL4, ANHX, ANK2, ANK3, ANKAR, ANKFY1, ANKH, ANKHD1,
ANKIB1, ANKLE2, ANKMY1, ANKMY2, ANKRA2, ANKRD10, ANKRD11, ANKRD12, ANKRD13A, ANKRD13B, ANKRD13C, ANKRD13C-DT, ANKRD13D, ANKRD16, ANKRD17, ANKRD23, ANKRD26, ANKRD27, ANKRD28, ANKRD29, ANKRD35, ANKRD36, ANKRD36C, ANKRD37, ANKRD39,
ANKRD40, ANKRD42, ANKRD44, ANKRD46, ANKRD49, ANKRD50, ANKRD52, ANKRD54, ANKRD6, ANKS1A, ANKS1B, ANKS3, ANKS6, ANKZF1, ANLN, ANO1, ANO10, ANO4, ANO6, ANO7, ANO8, ANO9, ANP32A, ANP32B, ANP32E,
ANPEP, ANTKMT, ANTXR1, ANTXR2, ANXA1, ANXA11, ANXA2, ANXA3, ANXA4, ANXA5, ANXA6, ANXA7, ANXA8L1, ANXA9, AOAH, AOC3, AOPEP, AOX1, AP1AR, AP1B1, AP1G1, AP1G2, AP1M1, AP1M2, AP1S1,
AP1S2, AP2A1, AP2A2, AP2B1, AP2M1, AP2S1, AP3B1, AP3B2, AP3D1, AP3M1, AP3M2, AP3S1, AP4B1, AP4E1, AP4M1, AP4S1, AP5M1, AP5S1, AP5Z1, APAF1, APBA1, APBA2, APBA3, APBB1, APBB1IP,
APBB2, APBB3, APC, APCDD1, APEH, APEX1, APEX2, APH1A, APH1B, API5, APIP, APLF, APLNR, APLP1, APLP2, APMAP, APOA1, APOA4, APOBEC3C, APOBEC3D, APOBEC3G, APOC1, APOC2, APOD, APOE,
APOL1, APOL2, APOL3, APOL4, APOL6, APOLD1, APOO, APOOL, APP, APPBP2, APPL1, APPL2, APRT, APTX, AQP1, AQP3, AQP5, AQP7, AQP9, AQR, AR, ARAF, ARAP1, ARAP2, ARAP3,
ARB2A, ARCN1, AREL1, ARF1, ARF3, ARF4, ARF5, ARF6, ARFGAP1, ARFGAP2, ARFGAP3, ARFGEF1, ARFGEF2, ARFIP1, ARFIP2, ARFRP1, ARG2, ARGLU1, ARHGAP1, ARHGAP10, ARHGAP11A, ARHGAP11B, ARHGAP12, ARHGAP15, ARHGAP17,
ARHGAP18, ARHGAP19, ARHGAP20, ARHGAP21, ARHGAP22, ARHGAP23, ARHGAP24, ARHGAP25, ARHGAP26, ARHGAP28, ARHGAP29, ARHGAP30, ARHGAP31, ARHGAP32, ARHGAP33, ARHGAP35, ARHGAP39, ARHGAP4, ARHGAP42, ARHGAP44, ARHGAP45, ARHGAP5, ARHGAP6, ARHGAP9, ARHGDIA,
ARHGDIB, ARHGEF1, ARHGEF10, ARHGEF10L, ARHGEF11, ARHGEF12, ARHGEF15, ARHGEF16, ARHGEF17, ARHGEF18, ARHGEF19, ARHGEF2, ARHGEF25, ARHGEF26, ARHGEF28, ARHGEF3, ARHGEF35, ARHGEF37, ARHGEF39, ARHGEF4, ARHGEF40, ARHGEF5, ARHGEF6, ARHGEF7, ARHGEF9,
ARID1A, ARID1B, ARID2, ARID3A, ARID3B, ARID4A, ARID4B, ARID5A, ARID5B, ARIH1, ARIH2, ARK2N, ARL1, ARL10, ARL13B, ARL14EP, ARL15, ARL16, ARL2, ARL2BP, ARL3, ARL4A, ARL4C, ARL4D, ARL5A,
ARL5B, ARL6, ARL6IP1, ARL6IP4, ARL6IP5, ARL6IP6, ARL8A, ARL8B, ARLN, ARMC1, ARMC10, ARMC2, ARMC3, ARMC5, ARMC6, ARMC7, ARMC8, ARMC9, ARMCX1, ARMCX2, ARMCX3, ARMCX4, ARMCX5, ARMCX6, ARMH1,
ARMH3, ARMH4, ARNT, ARNT2, ARPC2, ARPC3, ARPC4, ARPC5, ARPC5L, ARPIN, ARPP19, ARRB1, ARRB2, ARRDC1, ARRDC1-AS1, ARRDC2, ARRDC3, ARRDC4, ARSA, ARSB, ARSD, ARSG, ARSI, ARSJ, ARSK,
ARSL, ART5, ARV1, ARVCF, AS3MT, ASAH1, ASAH2, ASAH2B, ASAP1, ASAP2, ASAP3, ASB1, ASB13, ASB14, ASB2, ASB3, ASB6, ASB7, ASB8, ASCC1, ASCC2, ASCC3, ASF1A, ASF1B, ASH1L,
ASH2L, ASIC1, ASIC2, ASIC3, ASL, ASMT, ASMTL, ASNS, ASNSD1, ASPA, ASPG, ASPH, ASPHD2, ASPN, ASPRV1, ASPSCR1, ASRGL1, ASS1, ASTE1, ASTN2, ASXL1, ASXL2, ATAD1, ATAD2, ATAD2B,
ATAD3A, ATAD3B, ATAD3C, ATE1, ATF1, ATF2, ATF3, ATF4, ATF5, ATF6, ATF7, ATF7IP, ATF7IP2, ATG10, ATG101, ATG12, ATG13, ATG14, ATG16L1, ATG16L2, ATG2A, ATG2B, ATG3, ATG4A, ATG4B,
ATG4C, ATG4D, ATG5, ATG7, ATG9A, ATIC, ATL1, ATL2, ATL3, ATM, ATMIN, ATN1, ATOH8, ATOSA, ATOSB, ATOX1, ATP10D, ATP11A, ATP11B, ATP11C, ATP13A1, ATP13A2, ATP13A3, ATP1A1, ATP1A2,
ATP1B1, ATP1B2, ATP1B3, ATP23, ATP2A1, ATP2A2, ATP2A3, ATP2B1, ATP2B2, ATP2B4, ATP2C1, ATP5F1A, ATP5F1B, ATP5F1C, ATP5F1D, ATP5F1E, ATP5F1EP2, ATP5IF1, ATP5MC1, ATP5MC2, ATP5MC3, ATP5ME, ATP5MF, ATP5MG, ATP5MJ,
ATP5MK, ATP5PB, ATP5PD, ATP5PF, ATP5PO, ATP6AP1, ATP6AP1L, ATP6AP2, ATP6V0A1, ATP6V0A2, ATP6V0B, ATP6V0C, ATP6V0D1, ATP6V0E1, ATP6V0E2, ATP6V1A, ATP6V1B2, ATP6V1C1, ATP6V1C2, ATP6V1D, ATP6V1E1, ATP6V1F, ATP6V1G1, ATP6V1H, ATP7A,
ATP7B, ATP8A1, ATP8A2, ATP8B1, ATP8B2, ATP8B3, ATP8B4, ATP9A, ATP9B, ATPAF1, ATPAF2, ATPSCKMT, ATR, ATRAID, ATRIP, ATRN, ATRNL1, ATRX, ATXN1, ATXN10, ATXN1L, ATXN2, ATXN2L, ATXN3, ATXN7,
ATXN7L1, ATXN7L2, ATXN7L3, AUH, AUP1, AURKA, AURKAIP1, AURKB, AUTS2, AVEN, AVIL, AVL9, AVPI1, AVPR1A, AXIN1, AXIN2, AXL, AZGP1, AZI2, AZIN1, AZIN2, B1AKH7, B1B108, B1H0U8, B2M,
B3GALNT1, B3GALNT2, B3GALT5-AS1, B3GALT6, B3GAT3, B3GLCT, B3GNT1, B3GNT5, B3GNT7, B3GNT9, B4DLE8, B4E3T3, B4GALNT1, B4GALNT3, B4GALNT4, B4GALT1, B4GALT2, B4GALT3, B4GALT4, B4GALT5, B4GALT6, B4GALT7, B9D1, B9D2, BABAM1,
BABAM2, BACE1, BACE2, BACH1, BACH2, BAD, BAG1, BAG2, BAG3, BAG4, BAG5, BAG6, BAHCC1, BAHD1, BAIAP2, BAIAP2L1, BAIAP2L2, BAIAP3, BAK1, BAMBI, BANF1, BAP1, BARD1, BASP1, BATF3,
BAX, BAZ1A, BAZ1B, BAZ2A, BAZ2B, BBC3, BBLN, BBOF1, BBS1, BBS10, BBS12, BBS2, BBS4, BBS7, BBS9, BBX, BCAM, BCAN, BCAP29, BCAP31, BCAR1, BCAR3, BCAS2, BCAS3, BCAS4,
BCAT1, BCAT2, BCCIP, BCDIN3D, BCHE, BCKDHA, BCKDHB, BCKDK, BCL10, BCL2, BCL2A1, BCL2L1, BCL2L11, BCL2L12, BCL2L13, BCL2L15, BCL2L2, BCL3, BCL6, BCL6B, BCL7A, BCL7B, BCL7C, BCL9, BCL9L,
BCLAF1, BCLAF3, BCO2, BCOR, BCORL1, BCR, BCS1L, BDH1, BDH2, BDKRB2, BDP1, BECN1, BEND5, BEND6, BEND7, BEST1, BET1, BET1L, BEX1, BEX2, BEX3, BEX4, BEX5, BFAR, BFSP1,
BGLAP, BGN, BHLHA15, BHLHE40, BHLHE41, BHMT2, BICC1, BICD1, BICD2, BICDL1, BICRA, BICRAL, BID, BIN1, BIN2, BIN3, BIRC2, BIRC3, BIRC5, BIRC6, BIVM, BKGD, BLCAP, BLMH, BLNK,
BLOC1S1, BLOC1S2, BLOC1S3, BLOC1S4, BLOC1S6, BLTP1, BLTP2, BLTP3A, BLTP3B, BLVRA, BLVRB, BLZF1, BMAL1, BMAL2, BMERB1, BMF, BMI1, BMP1, BMP2, BMP2K, BMP4, BMP6, BMP8A, BMP8B, BMPER,
BMPR1A, BMPR1B, BMPR2, BMS1, BNC2, BNIP1, BNIP2, BNIP3, BNIP3L, BOC, BOD1, BOD1L1, BOK, BOLA1, BOLA2, BOLA3, BORA, BORCS5, BORCS6, BORCS7, BPGM, BPHL, BPI, BPNT1, BPNT2,
BPTF, BRAF, BRAP, BRAT1, BRCA1, BRCC3, BRD1, BRD10, BRD3, BRD4, BRD7, BRD8, BRD9, BRF1, BRF2, BRI3, BRI3BP, BRICD5, BRIX1, BRME1, BRMS1, BRMS1L, BROX, BRPF1, BRPF3,
BRSK1, BRWD1, BRWD3, BSCL2, BSDC1, BSG, BST1, BST2, BTAF1, BTBD1, BTBD10, BTBD19, BTBD2, BTBD3, BTBD6, BTBD7, BTBD8, BTBD9, BTC, BTD, BTF3, BTF3L4, BTG1, BTG2, BTG3,
BTK, BTN2A1, BTN2A2, BTN3A1, BTN3A2, BTN3A3, BTNL9, BTRC, BUB1, BUB1B, BUB3, BUD13, BUD23, BUD31, BYSL, BZW1, BZW2, C10orf88, C11orf24, C11ORF48, C11orf52, C11orf58, C11orf68, C11orf96, C12orf43,
C12orf57, C12orf76, C14orf119, C14orf132, C14orf93, C15orf40, C15orf61, C15orf62, C16orf46, C16orf86, C16orf89, C17orf58, C17orf75, C18ORF21, C18orf32, C18orf54, C19orf12, C19orf25, C19orf33, C19orf44, C19orf47, C19orf48P, C19orf53, C1D, C1GALT1,
C1GALT1C1, C1orf115, C1orf122, C1orf159, C1orf162, C1orf174, C1orf198, C1orf21, C1orf216, C1orf226, C1orf35, C1orf50, C1orf52, C1orf54, C1orf56, C1orf74, C1QA, C1QB, C1QBP, C1QC, C1QTNF1, C1QTNF2, C1QTNF6, C1QTNF7, C1R,
C1RL, C1S, C2, C20orf96, C21orf140, C21orf58, C21orf91, C22orf23, C22orf46P, C2CD2, C2CD2L, C2CD3, C2CD4A, C2CD5, C2orf15, C2orf42, C2orf68, C2orf69, C2orf76, C2orf81, C3, C3AR1, C3orf18, C3orf38, C3orf62,
C3orf70, C4A, C4BPA, C4orf33, C4orf36, C4orf46, C5, C5AR1, C5orf15, C5orf22, C5orf24, C5orf34, C5orf52, C5orf58, C5orf63, C6orf120, C6orf136, C6orf62, C6orf89, C7, C7orf25, C8orf33, C8orf44, C8orf58, C8orf76,
C8orf82, C9IZ59, C9J9V8, C9JYP6, C9orf152, C9orf40, C9orf72, C9orf78, C9orf85, CA11, CA12, CA13, CA2, CA3, CA4, CA5B, CA8, CAAP1, CAB39, CAB39L, CABCOCO1, CABIN1, CABLES1, CABLES2, CABP1,
CABYR, CACFD1, CACHD1, CACNA1C, CACNA1D, CACNA1G, CACNA1H, CACNA2D1, CACNA2D2, CACNA2D4, CACNB1, CACNB2, CACNB3, CACTIN, CACUL1, CACYBP, CAD, CADM1, CADM3, CADM4, CADPS, CADPS2, CALCOCO1, CALCOCO2, CALCRL,
CALD1, CALHM2, CALHM6, CALM1, CALM3, CALML4, CALN1, CALR, CALU, CAMK1, CAMK1D, CAMK1G, CAMK2A, CAMK2D, CAMK2G, CAMK2N1, CAMK4, CAMKK1, CAMKK2, CAMKMT, CAMLG, CAMSAP1, CAMSAP2, CAMTA1, CAMTA2,
CAND1, CAND2, CANT1, CANX, CAP1, CAP2, CAPG, CAPN1, CAPN10, CAPN12, CAPN13, CAPN15, CAPN2, CAPN3, CAPN5, CAPN6, CAPN7, CAPNS1, CAPRIN1, CAPRIN2, CAPS, CAPS2, CAPSL, CAPZA1, CAPZA2,
CAPZB, CARD10, CARD16, CARD19, CARD6, CARD8, CARF, CARHSP1, CARINH, CARM1, CARMIL1, CARNMT1, CARS1, CARS2, CASC3, CASD1, CASK, CASKIN2, CASP1, CASP10, CASP14, CASP2, CASP3, CASP4, CASP6,
CASP7, CASP8, CASP9, CASQ2, CAST, CASTOR1, CASTOR2, CASZ1, CAT, CATIP, CATSPER2, CATSPERG, CAV1, CAV2, CAVIN1, CAVIN2, CAVIN3, CBFA2T2, CBFA2T3, CBFB, CBL, CBLB, CBLL1, CBLN1, CBLN3,
CBR1, CBR3, CBR4, CBS, CBX1, CBX2, CBX3, CBX4, CBX5, CBX6, CBX7, CBX8, CBY1, CC2D1A, CC2D1B, CC2D2A, CCAR1, CCAR2, CCBE1, CCDC102A, CCDC102B, CCDC106, CCDC107, CCDC112, CCDC117,
CCDC12, CCDC120, CCDC121, CCDC122, CCDC124, CCDC125, CCDC126, CCDC127, CCDC13, CCDC134, CCDC136, CCDC137, CCDC138, CCDC14, CCDC142, CCDC144A, CCDC146, CCDC148, CCDC149, CCDC150, CCDC152, CCDC157, CCDC159, CCDC163, CCDC167,
CCDC169, CCDC17, CCDC170, CCDC171, CCDC174, CCDC18, CCDC180, CCDC181, CCDC184, CCDC186, CCDC191, CCDC22, CCDC24, CCDC25, CCDC28A, CCDC28B, CCDC3, CCDC30, CCDC32, CCDC34, CCDC39, CCDC40, CCDC43, CCDC47, CCDC50,
CCDC51, CCDC57, CCDC59, CCDC6, CCDC61, CCDC66, CCDC68, CCDC69, CCDC7, CCDC71, CCDC74A, CCDC74B, CCDC77, CCDC78, CCDC8, CCDC80, CCDC81, CCDC82, CCDC85A, CCDC85B, CCDC85C, CCDC86, CCDC88A, CCDC88B, CCDC88C,
CCDC89, CCDC9, CCDC90B, CCDC91, CCDC92, CCDC93, CCDC97, CCDC9B, CCL14, CCL19, CCL2, CCL20, CCL21, CCL23, CCL28, CCL3, CCL4, CCL4L1, CCL5, CCL8, CCM2, CCM2L, CCN1, CCN2, CCN3,
CCN4, CCN5, CCNA1, CCNA2, CCNB1, CCNB1IP1, CCNB2, CCNC, CCND1, CCND2, CCND3, CCNDBP1, CCNE1, CCNG1, CCNG2, CCNH, CCNI, CCNI2, CCNJ, CCNK, CCNL1, CCNL2, CCNQ, CCNT1, CCNT2,
CCNY, CCNYL1, CCP110, CCR1, CCR2, CCR5, CCS, CCSAP, CCSER2, CCT2, CCT3, CCT4, CCT5, CCT6A, CCT6B, CCT7, CCT8, CCZ1, CCZ1B, CD109, CD14, CD151, CD160, CD163, CD163L1,
CD164, CD1C, CD2, CD200, CD22, CD226, CD247, CD248, CD27, CD274, CD276, CD2AP, CD2BP2, CD300A, CD302, CD320, CD33, CD34, CD36, CD37, CD38, CD3D, CD3E, CD4, CD40,
CD44, CD46, CD47, CD48, CD52, CD53, CD55, CD58, CD59, CD63, CD68, CD69, CD7, CD72, CD74, CD79B, CD81, CD82, CD83, CD84, CD86, CD8A, CD9, CD93, CD96,
CD99, CD99L2, CDA, CDADC1, CDAN1, CDC123, CDC14A, CDC14B, CDC16, CDC20, CDC23, CDC25B, CDC25C, CDC26, CDC27, CDC34, CDC37, CDC37L1, CDC40, CDC42, CDC42BPA, CDC42EP1, CDC42EP2, CDC42EP3, CDC42EP4,
CDC42EP5, CDC42SE1, CDC42SE2, CDC45, CDC50A, CDC50B, CDC5L, CDC6, CDC7, CDC73, CDCA3, CDCA4, CDCA5, CDCA7, CDCA7L, CDCA8, CDCP1, CDH1, CDH11, CDH13, CDH2, CDH23, CDH24, CDH3, CDH5,
CDH6, CDHR3, CDIN1, CDIP1, CDIPT, CDK1, CDK10, CDK11A, CDK12, CDK13, CDK14, CDK16, CDK17, CDK18, CDK19, CDK2, CDK20, CDK2AP1, CDK2AP2, CDK4, CDK5, CDK5RAP1, CDK5RAP2, CDK5RAP3, CDK6,
CDK7, CDK8, CDK9, CDKAL1, CDKL1, CDKL3, CDKL5, CDKN1A, CDKN1B, CDKN1C, CDKN2A, CDKN2AIP, CDKN2B, CDKN2C, CDKN2D, CDKN3, CDNF, CDO1, CDON, CDPF1, CDR2, CDR2L, CDRT4, CDS1, CDS2,
CDV3, CDYL, CDYL2, CEACAM1, CEACAM19, CEACAM21, CEBPB, CEBPD, CEBPG, CEBPZ, CEBPZOS, CECR2, CEL, CELA2A, CELA3A, CELF1, CELF2, CELF6, CELSR1, CELSR2, CEMIP, CEMIP2, CEMP1, CENATAC, CENPB,
CENPBD1P, CENPC, CENPF, CENPH, CENPK, CENPL, CENPM, CENPN, CENPO, CENPP, CENPQ, CENPT, CENPU, CENPV, CENPW, CEP104, CEP112, CEP120, CEP126, CEP128, CEP131, CEP135, CEP15, CEP152, CEP162,
CEP164, CEP170, CEP170B, CEP19, CEP192, CEP20, CEP250, CEP290, CEP295, CEP350, CEP41, CEP43, CEP44, CEP55, CEP57, CEP57L1, CEP63, CEP68, CEP70, CEP72, CEP76, CEP78, CEP83, CEP85, CEP85L,
CEP89, CEP97, CEPT1, CERCAM, CERK, CERKL, CERS2, CERS4, CERS5, CERS6, CERT1, CES1, CES2, CES4A, CETN2, CETN3, CFAP119, CFAP126, CFAP144, CFAP157, CFAP20, CFAP221, CFAP251, CFAP263, CFAP276,
CFAP298, CFAP299, CFAP300, CFAP36, CFAP410, CFAP418, CFAP43, CFAP44, CFAP45, CFAP58, CFAP68, CFAP69, CFAP70, CFAP91, CFAP97, CFB, CFD, CFDP1, CFH, CFI, CFL1, CFL2, CFLAR, CFP, CFTR,
CGAS, CGGBP1, CGN, CGNL1, CGREF1, CGRRF1, CHAC2, CHADL, CHAF1A, CHAF1B, CHAMP1, CHCHD1, CHCHD2, CHCHD3, CHCHD4, CHCHD5, CHCHD6, CHCHD7, CHD1, CHD1L, CHD2, CHD3, CHD4, CHD5, CHD6,
CHD7, CHD8, CHD9, CHDH, CHEK1, CHEK2, CHERP, CHFR, CHI3L1, CHI3L2, CHIC1, CHIC2, CHID1, CHKA, CHL1, CHLSN, CHM, CHML, CHMP1A, CHMP2A, CHMP2B, CHMP3, CHMP4B, CHMP4C, CHMP5,
CHMP6, CHMP7, CHN1, CHN2, CHORDC1, CHP1, CHPF, CHPF2, CHPT1, CHRAC1, CHRD, CHRDL1, CHRDL2, CHRM1, CHRM3, CHRNA5, CHRNB1, CHST10, CHST11, CHST12, CHST14, CHST15, CHST2, CHST3, CHST7,
CHSY1, CHSY3, CHTF18, CHTF8, CHTOP, CHUK, CHURC1-FNTB, CIAO1, CIAO2A, CIAO2B, CIAO3, CIAPIN1, CIART, CIB1, CIB2, CIBAR1, CIC, CIDEB, CIITA, CILK1, CILP, CIMAP1B, CIMAP3, CIMIP1, CIMIP2B,
CIMIP6, CINP, CIP2A, CIPC, CIRBP, CIRSR, CISD1, CISD2, CISD3, CISH, CIT, CITED1, CITED2, CITED4, CIZ1, CKAP2, CKAP4, CKAP5, CKB, CKLF, CKMT2, CKS1B, CKS2, CLASP1, CLASP2,
CLASRP, CLBA1, CLCC1, CLCF1, CLCN2, CLCN3, CLCN5, CLCN6, CLCN7, CLDN1, CLDN10, CLDN11, CLDN12, CLDN15, CLDN3, CLDN4, CLDN5, CLDN7, CLDND1, CLEC10A, CLEC11A, CLEC12A, CLEC14A, CLEC16A, CLEC1A,
CLEC2B, CLEC2D, CLEC2L, CLEC3B, CLEC4A, CLEC4E, CLEC7A, CLHC1, CLIC2, CLIC4, CLIC5, CLIC6, CLINT1, CLIP1, CLIP2, CLIP3, CLIP4, CLK1, CLK2, CLK3, CLK4, CLMN, CLMP, CLN3, CLN5,
CLN6, CLN8, CLNS1A, CLOCK, CLP1, CLPB, CLPP, CLPS, CLPTM1, CLPTM1L, CLPX, CLSTN1, CLSTN2, CLSTN3, CLTA, CLTB, CLTC, CLTCL1, CLU, CLUH, CLUL1, CLXN, CLYBL, CMA1, CMAS,
CMBL, CMC1, CMC2, CMC4, CMIP, CMKLR1, CMPK1, CMPK2, CMSS1, CMTM1, CMTM3, CMTM4, CMTM6, CMTM7, CMTM8, CMTR1, CMTR2, CMYA5, CNBP, CNDP2, CNEP1R1, CNIH1, CNIH3, CNIH4, CNKSR1,
CNKSR3, CNN1, CNN2, CNN3, CNNM2, CNNM3, CNNM4, CNOT1, CNOT10, CNOT11, CNOT12, CNOT2, CNOT3, CNOT4, CNOT6, CNOT6L, CNOT7, CNOT8, CNOT9, CNP, CNPPD1, CNPY2, CNPY3, CNPY4, CNRIP1,
CNST, CNTF, CNTFR, CNTLN, CNTN1, CNTN4, CNTNAP1, CNTNAP3, CNTNAP3B, CNTRL, CNTROB, COA1, COA3, COA4, COA5, COA6, COA7, COASY, COBL, COBLL1, COG1, COG2, COG3, COG4, COG5,
COG6, COG7, COG8, COIL, COL12A1, COL14A1, COL15A1, COL16A1, COL17A1, COL18A1, COL1A1, COL1A2, COL21A1, COL22A1, COL23A1, COL27A1, COL28A1, COL3A1, COL4A1, COL4A2, COL4A3, COL4A4, COL4A5, COL4A6, COL5A1,
COL5A2, COL5A3, COL6A1, COL6A2, COL6A3, COL7A1, COL8A1, COL8A2, COL9A2, COL9A3, COLCA1, COLEC12, COLGALT1, COLQ, COMMD1, COMMD10, COMMD2, COMMD3, COMMD4, COMMD5, COMMD6, COMMD7, COMMD8, COMMD9, COMP,
COMT, COMTD1, COP1, COPA, COPB1, COPB2, COPE, COPG1, COPG2, COPRS, COPS2, COPS3, COPS4, COPS5, COPS6, COPS7A, COPS7B, COPS8, COPS9, COPZ1, COPZ2, COQ10A, COQ10B, COQ2, COQ3,
COQ4, COQ5, COQ6, COQ7, COQ8A, COQ8B, COQ9, CORIN, CORO1A, CORO1B, CORO1C, CORO2A, CORO2B, CORO6, CORO7-PAM16, COTL1, COX10, COX11, COX14, COX15, COX16, COX17, COX18, COX20, COX4I1,
COX4I2, COX5A, COX5B, COX6A1, COX6A1P2, COX6B1, COX6C, COX7A1, COX7A2, COX7A2L, COX7B, COX7C, COX8A, COXFA4, COXFA4L2, COXFA4L3, CP, CPA1, CPA3, CPAMD8, CPAP, CPB1, CPB2, CPD, CPE,
CPEB1, CPEB2, CPEB3, CPEB4, CPED1, CPLANE1, CPLANE2, CPLX1, CPM, CPNE2, CPNE3, CPNE8, CPOX, CPPED1, CPQ, CPS1, CPSF1, CPSF2, CPSF3, CPSF4, CPSF6, CPSF7, CPT1A, CPT1B, CPT1C,
CPT2, CPTP, CPVL, CPXM1, CPXM2, CRABP2, CRACD, CRACDL, CRACR2B, CRADD, CRAMP1, CRAT, CRB3, CRBN, CRCP, CREB1, CREB3, CREB3L1, CREB3L2, CREB3L4, CREB5, CREBBP, CREBL2, CREBRF, CREBZF,
CREG1, CRELD1, CRELD2, CREM, CRHBP, CRHR1, CRIM1, CRIP1, CRIP2, CRIPAK, CRIPT, CRISP3, CRISPLD1, CRISPLD2, CRK, CRKL, CRLF1, CRLF3, CRLS1, CRMP1, CRNKL1, CROCC, CROT, CRP, CRTAP,
CRTC1, CRTC2, CRTC3, CRY1, CRY2, CRYAB, CRYBG1, CRYBG3, CRYGS, CRYL1, CRYZ, CRYZL1, CS, CSAD, CSDC2, CSDE1, CSE1L, CSF1, CSF1R, CSF2RA, CSF2RB, CSF3, CSF3R, CSGALNACT1, CSGALNACT2,
CSK, CSKMT, CSNK1A1, CSNK1D, CSNK1E, CSNK1G1, CSNK1G2, CSNK1G3, CSNK2A1, CSNK2A2, CSPG4, CSPP1, CSRNP1, CSRNP2, CSRNP3, CSRP1, CSRP2, CST1, CST2, CST3, CST7, CSTB, CSTF1, CSTF2, CSTF2T,
CSTF3, CSTPP1, CTAGE4, CTBP1, CTBP2, CTBS, CTC1, CTCF, CTDNEP1, CTDP1, CTDSP1, CTDSP2, CTDSPL, CTDSPL2, CTF1, CTH, CTHRC1, CTIF, CTNNA1, CTNNA2, CTNNAL1, CTNNB1, CTNNBIP1, CTNNBL1, CTNND1,
CTNS, CTPS1, CTPS2, CTR9, CTRB1, CTRB2, CTSA, CTSB, CTSC, CTSD, CTSF, CTSG, CTSH, CTSK, CTSL, CTSS, CTSV, CTSW, CTSZ, CTTN, CTTNBP2, CTTNBP2NL, CTU2, CTXN1, CUEDC1

Gene list: Uterus
